CellMarker 2024
Organism: Homo sapiens
Source: Enrichr
Each entry lists marker genes of a cell type.

KRT19, KRT5, KRT15, ITGA9, KRT14, VIM, TP63 (Limbal Stem Cell Cornea Human)
SFTPB, MUC1, SFTPC, NAPSA, SLC34A2, LPCAT1 (Lung Epithelial Cell Lung Human)
ENTPD1, NT5E, RB1, FAS, CD38 (Lymph Node Cell Lymph Node Human)
PMEL, CTSK, VEGFD, PGR, ESR1, MYH11 (Lymphangioleiomyomatosis cell(LAMcore) Lung Human)
PTPRC, NCAM1, CD8A, GATA3, FOXP3, MS4A1 (Lymphocyte Bile Duct Human)
CD79A, PTPRC, CD4, ITGAE, CD8A, CX3CR1, NKG7, TNFRSF8 (Lymphocyte Blood Human)
CD2, CD5, PTPRC, CD4, CD8A, CD19, CD22, SASH3 (Lymphocyte Bone Marrow Human)
NR4A2, GZMB, GZMA, PRF1, NR4A1 (Lymphocyte Lymph Node Human)
IL33R, GNLY, NKG7, MKI67, CD3E, CD3D (Lymphocyte Undefined Human)
CXCL10, IL1B, CXCL9, SIGLEC1, IFI27, FOS, S100A8 (M1 Macrophage Skin Human)
CD40, CXCL9, IL2RA, CCL5, IL7R (M1 Macrophage Stomach Human)
P2RY13, P2RY12, CX3CR1, TYROBP, TREM2 (M1 Microglial Cell Frontal Cortex Human)
MSR1, TGFB1, EGF, CD163, MMP14, VTCN1, MRC1 (M2 Macrophage Bladder Human)
CD163, IL10, RETNLB, MRC1, CCL2 (M2 Macrophage Bone Marrow Human)
CD276, CXCL10, NELL2, MARCO, CD163, MRC1, CCL3, MERTK (M2 Macrophage Breast Human)
MSR1, CD163, DAB2, ARG1, MRC1, MERTK (M2 Macrophage Skin Human)
CCL13, CCL23, CD163, IL10, MRC1, CCL18 (M2 Macrophage Stomach Human)
FCGR3A, FCGR2A, PTPRC, MRC1, CD68 (Macrophage Adipose Tissue Human)
CSF1R, CD86, CD163, CD84, CD300A (Macrophage Adrenal Gland Human)
CSF1R, FCGR1A, CX3CR1, ITGAX, CD14, ITGAM (Macrophage Colon Epithelium Human)
CD86, CD74, SIGLEC1, MRC1, MPEG1, CD68, S100A9, SAMHD1 (Macrophage Colorectum Human)
HES1, SLC40A1, SPP1, FOLR2, RNASE1 (Macrophage Epithelium Human)
CCR1, MMP12, CCL8, CCL7, CNR2, MPEG1, CCL2 (Macrophage Nasal Polyp Human)
CD86, CD74, CD163, CD40, VSIG4, CD14, CD68 (Macrophage Ovary Human)
CSF1R, CD53, CD163, CD209, CD14, CD68 (Macrophage Placenta Human)
C1QB, C1QA, LGALS3, PTPRC, CD163 (Macrophage Prostate Human)
CD79B, CD79A, TNFRSF13B, CD27, MS4A1 (Marginal Zone B Cell Spleen Human)
LMNA, CPA3, HDC, CTSG, GATA2, MS4A2, TPSAB1, VWA5A (Mast Cell Decidua Human)
HPGDS, TPSD1, HDC, MS4A2, TPSAB1 (Mast Cell Nasal Polyp Human)
CPA3, HPGDS, HDC, ALOX5AP, TPSAB1 (Mast Cell Polyp Human)
CD83, CCL21, CD80, LAMP3, CCR7 (Mature Dendritic Cell Liver Human)
FYB1, SRGN, PLEK, ITGA2B, PPBP, RAB27B, PF4, RASGRP2 (Megakaryocyte Fetal Kidney Human)
CD79A, ITGA2B, ITGB3, PPBP, TUBB1, MYL9, PF4, GP9 (Megakaryocyte Peripheral Blood Human)
GNG11, SPARC, ITGA2B, PPBP, TUBB1, MYL9, PF4, NRGN (Megakaryocyte Spleen Human)
MLANA, BNC2, CRABP1, PMEL, FILIP1L, DKK3, PTGDS (Melanocyte Undefined Human)
CD79A, CR2, CD19, CD27, JCHAIN, MS4A1 (Memory B Cell Peripheral Blood Human)
IFITM2, IFNGR1, STAT1, CELF2, IFITM1 (Memory B Cell Precursor Undefined Human)
TLR2, TLR1, CD27, TLR10, TLR7, TLR6, MS4A1, RBPJ (Memory B Cell Undefined Human)
CD4, IL2RA, S1PR1, AQP3, CD69, CD3E, IL7R (Memory CD4+ T Cell Blood Human)
GZMK, CD8A, CD69, CD3E, CD3D (Memory CD8+ T Cell Peripheral Blood Human)
